negative regulation of G1/S transition of mitotic cell cycle
Candida albicans SC5314, Gene Ontology annotations

Any signaling pathway that decreases or inhibits the activity of a cell cycle cyclin-dependent protein kinase to modulate the switch from G1 phase to S phase of the mitotic cell cycle.

Identifier: GO:2000134
Parent terms: is a negative regulation of mitotic cell cycle phase transition; is a negative regulation of cell cycle G1/S phase transition; is a regulation of G1/S transition of mitotic cell cycle
Regulates: negatively regulates G1/S transition of mitotic cell cycle
Child terms with annotated genes: mitotic G1 cell size control checkpoint signaling (2); mitotic G1/S transition checkpoint signaling (2)
Aspect: biological process
Evidence codes: IEA electronic annotation; IMP mutant phenotype

Genes annotated directly (5):
- AHR1 (Zn(II)2Cys6 transcription factor AHR1): acts upstream of or within, IMP PMID:30921326
- HOG1 (mitogen-activated protein kinase): acts upstream of or within, IMP PMID:30921326
- HMO1 (Hmo1p): acts upstream of or within, IMP PMID:30921326
- SFP1 (zinc-coordinating transcription factor): acts upstream of or within, IMP PMID:30921326
- CDH1 (Cdh1p): acts upstream of or within, IEA

Further genes annotated to more specific terms (3):
CDC28 GCN1 GCN2
